Disease: retinitis pigmentosa 60
Species: Caenorhabditis elegans
Database: Alliance of Genome Resources disease annotations
Description: A retinitis pigmentosa that has material basis in mutation in the PRPF6 gene on chromosome 20q13.33.
Identifier: DOID:0110411
Synonyms: RP60
Parent terms: is a autosomal dominant disease; is a retinitis pigmentosa
Evidence codes: IEA electronic annotation

Associated genes (1):
- prp-6 (Pre-mRNA-processing factor 6): implicated via orthology, IEA based on PRPF6 (Hsa)
